Relations of Homo sapiens CDY1B in curated interaction databases, through Pathway Commons

CDY1B interacts with CDK7 (BioGRID) [PMID 36042349]; H2AC20 (HPRD) [PMID 12072557]; LIG1 (BioGRID) [PMID 33097091]; NR3C1 (BioGRID) [PMID 31182584]; TP53 (BioGRID) [PMID 32807901]; UBC (BioGRID) [PMID 23314748].